Organism: Xenopus tropicalis
Source: Alliance of Genome Resources disease annotations
Evidence codes: IEA electronic annotation

Associated genes (4):
- afg3l2 (AFG3-like AAA ATPase 2): implicated via orthology, IEA based on AFG3L2 (Hsa)
- tuba4a (tubulin alpha 4a): implicated via orthology, IEA based on TUBA4A (Hsa)
- coq4 (coenzyme Q4): implicated via orthology, IEA based on COQ4 (Hsa)
- chp1 (calcineurin-like EF-hand protein 1): implicated via orthology, IEA based on CHP1 (Hsa)

Further genes annotated to more specific terms (7):
mtpap, vamp1, sacs, mars2, nkx6-2, kif1c, ankfy1

Disease: spastic ataxia
A hereditary ataxia that is characterized by early onset of cerebellar ataxia, pyramidal tract signs and peripheral neuropathy.
Identifier: DOID:0050952
Parent terms: is a hereditary ataxia; is a intellectual disability; is a optic atrophy; is a Spinocerebellar Ataxias; is a Muscle Spasticity
Child terms with annotated genes: spastic ataxia 1 (1); spastic ataxia 2 (1); spastic ataxia 3 (1); spastic ataxia 4 (1); spastic ataxia 5 (1); Charlevoix-Saguenay spastic ataxia (2); spastic ataxia 8 (1)
